# MP_ABNORMAL_COCHLEAR_INNER_HAIR_CELL_PHYSIOLOGY

Organism: Mus musculus
Source: MSigDB 2026.2.Mm, Mammalian Phenotype Ontology

any functional anomaly in processes pertinent to the function of cochlear IHCs which constitute the true sensory cell type sending impulses via the cochlear (auditory) nerve

Members (15):
- Bsn (bassoon)
- Cabp2 (calcium binding protein 2)
- Cacna1d (calcium channel, voltage-dependent, L type, alpha 1D subunit)
- Chrna10 (cholinergic receptor, nicotinic, alpha polypeptide 10)
- Chrna9 (cholinergic receptor, nicotinic, alpha polypeptide 9)
- Clrn1 (clarin 1)
- Clrn2 (clarin 2)
- Hpn (hepsin)
- Kcnma1 (potassium large conductance calcium-activated channel, subfamily M, alpha member 1)
- Myo15a (myosin XVA)
- Nptn (neuroplastin)
- Otof (otoferlin)
- Pax8 (paired box 8)
- Slc17a8 (solute carrier family 17 (sodium-dependent inorganic phosphate cotransporter), member 8)
- Thrb (thyroid hormone receptor beta)

Exact source: MP:0004433
